Organism: Homo sapiens
Source: miEAA, NPInter mature

microRNAs (25):
hsa-miR-32-3p, hsa-miR-1909-3p, hsa-miR-581, hsa-miR-657, hsa-miR-486-3p, hsa-miR-128-3p, hsa-miR-221-3p, hsa-miR-382-3p, hsa-miR-142-3p, hsa-miR-4282, hsa-miR-577, hsa-miR-511-5p, hsa-miR-590-3p, hsa-miR-135b-5p, hsa-miR-2054, hsa-miR-187-3p, hsa-miR-3163, hsa-miR-3161, hsa-miR-214-5p, hsa-miR-3182, hsa-miR-1237-3p, hsa-miR-218-1-3p, hsa-miR-379-3p, hsa-miR-380-3p, hsa-miR-582-3p

microRNA set: ANKRD28
